Arl2
Rattus norvegicus, miEAA, miRTarBase mature

microRNAs (4):
- rno-miR-214-3p
- rno-miR-16-5p
- rno-miR-195-5p
- rno-miR-15b-5p
